RAB14
Homo sapiens, miEAA, miRTarBase mature

microRNAs (49):
hsa-miR-301a-3p, hsa-miR-211-5p, hsa-miR-181c-3p, hsa-miR-544a, hsa-miR-3120-3p, hsa-miR-27a-3p, hsa-miR-623, hsa-miR-548at-5p, hsa-miR-451a, hsa-miR-4755-5p, hsa-miR-30a-5p, hsa-miR-487a-5p, hsa-miR-151a-5p, hsa-miR-19a-3p, hsa-miR-4647, hsa-miR-4295, hsa-miR-487b-5p, hsa-miR-2115-3p, hsa-miR-3529-3p, hsa-miR-4426, hsa-miR-5006-3p, hsa-miR-4662b, hsa-miR-3942-5p, hsa-miR-4446-5p, hsa-miR-148a-3p,
hsa-miR-155-5p, hsa-miR-520d-5p, hsa-miR-204-5p, hsa-miR-95-5p, hsa-miR-130a-3p, hsa-miR-19b-3p, hsa-miR-130b-3p, hsa-miR-6832-3p, hsa-miR-513a-5p, hsa-miR-27b-3p, hsa-miR-148b-3p, hsa-miR-524-5p, hsa-miR-320a-3p, hsa-miR-409-5p, hsa-miR-4703-5p, hsa-miR-548ao-5p, hsa-miR-152-3p, hsa-miR-527, hsa-miR-518a-5p, hsa-miR-3666, hsa-miR-301b-3p, hsa-miR-27b-5p, hsa-miR-454-3p, hsa-miR-548ax
